Organism: Homo sapiens
Source: DSigDB
Evidence: PubChem bioassay activity

Targets (1):
- YES1 (YES proto-oncogene 1, Src family tyrosine kinase): Potency 0.9723 uM

Compound: PF 573228
